positive regulation of mRNA catabolic process
Drosophila melanogaster, Gene Ontology annotations

Any process that increases the rate, frequency, or extent of a mRNA catabolic process, the chemical reactions and pathways resulting in the breakdown of RNA, ribonucleic acid, one of the two main type of nucleic acid, consisting of a long, unbranched macromolecule formed from ribonucleotides joined in 3',5'-phosphodiester linkage.

Identifier: GO:0061014
Parent terms: is a positive regulation of catabolic process; is a regulation of mRNA catabolic process; is a positive regulation of mRNA metabolic process
Regulates: positively regulates mRNA catabolic process
Child terms with annotated genes: positive regulation of nuclear-transcribed mRNA poly(A) tail shortening (5); mRNA destabilization (82); positive regulation of nuclear-transcribed mRNA catabolic process, deadenylation-dependent decay (2); positive regulation of deadenylation-independent decapping of nuclear-transcribed mRNA (1); positive regulation of nuclear-transcribed mRNA catabolic process, nonsense-mediated decay (1)
Aspect: biological process
Evidence codes: IDA direct assay

Genes annotated directly (4):
- me31B (maternal expression at 31B): involved in, IDA PMID:23863838
- Fmr1 (Fragile X messenger ribonucleoprotein 1): involved in, IDA PMID:35165263
- DCP1 (Decapping protein 1): involved in, IDA PMID:23863838
- Patr-1 (Protein associated with topo II related - 1): involved in, IDA PMID:23863838

Further genes annotated to more specific terms (80):
Rga, mir-210, Dcps, Pos, Ythdf, CG31759, cup, smg, AGO1, CG13928, mir-92a, mir-965, Tailor, pcm, mir-1011, mir-969, Rcd-1, qin, mir-8, mir-let7, DCP2, Pop2, mir-252, mir-11, Tis11,
AGO2, PAN3, tej, Ge-1, mir-5, mir-9b, mkg-p, spn-E, Cyp40, Marf1, mir-980, Upf1, Cnot4, mir-964, mir-2b-1, mir-1, roq, mir-276a, CG42360, Not1, aub, LSm1, krimp, CG6576, Pabp2,
pum, Edc3, Not3, mir-137, PAN2, mir-31a, mir-124, cu, Not11, Not10, mir-283, mir-263b, Rcd-1r, piwi, mir-ban, Kots, mir-317, mir-279, twin, mir-bft, tapas, gw, CG15262, AGO3, Regnase-1,
mir-125, mir-12, mir-277, mir-9a, CG2145
